# direct flight muscle cell

Organism: Drosophila melanogaster
Source: FlyBase phenotype annotations (phenotypic class, or the anatomical structure affected)

Any muscle cell (FBbt:00005074) that is part of some direct flight muscle (FBbt:00058900).

Genes whose perturbation gives this phenotype (5):
- Wnt2 (Wnt oncogene analog 2): Wnt2<unspecified> PMID:11884040
- ap (apterous): ap<4> PMID:11076753; ap<rK568> PMID:11076753
- ush (u-shaped): ush<1513> PMID:12782269
- Pink1 (PTEN-induced putative kinase 1): Pink1<B9> PMID:37481943
- twi (twist): twi<v50> PMID:9502718; twi<RY50> (heat sensitive) PMID:9502718

Identifier: FBbt:00003379
Parent terms: is a muscle cell of flight control muscle; part of direct flight muscle
Child terms with annotated genes: muscle cell of basalar muscle (1); muscle cell of axillary muscle (2)
